pneumonia
Mus musculus, Rat Genome Database disease ontology annotations

A lung disease that involves lung parenchyma or alveolar inflammation and abnormal alveolar filling with fluid (consolidation and exudation). It results from a variety of causes including infection with bacteria, viruses, fungi or parasites, and chemical or physical injury to the lungs. It is accompanied by fever, chills, cough, and difficulty in breathing.

Identifier: DOID:552
Synonyms: acute pneumonia; Experimental Lung Inflammation; experimental lung inflammations; Lobar Pneumonia; Lobar Pneumonias; Lung Inflammation
Parent terms: is a lung disease; is a Inflammation; is a Respiratory Tract Infections
Child terms with annotated genes: viral pneumonia (27); pneumocystosis (15); bronchopneumonia (3); pleuropneumonia (1); idiopathic interstitial pneumonia (11); toxic pneumonitis (12); bacterial pneumonia (165); Pneumonia, Ventilator-Associated (1)
Evidence codes: EXP inferred from experiment; IDA direct assay; IEP expression pattern; IMP mutant phenotype; ISO sequence orthology

Genes annotated directly (164):
- Cxcl15: EXP from CTD PMID:21625544
- Itgb2: ISO PMID:10030843; ISO from CTD PMID:21625544
- Cxcl2: IEP PMID:18367723; ISO PMID:20728373 | treatment, ISO PMID:24790141
- Foxp1: ISO from ClinVar PMID:34109629
- Mif: severity, ISO PMID:19346297
- Lrba: ISO from ClinVar PMID:22608502
- Mir150: ISO from CTD PMID:29205062
- Serpine1: ISO PMID:20473240 | disease progression, ISO PMID:19387177
- Ccl12: EXP from CTD PMID:21625544
- Fto: susceptibility, ISO PMID:27118560
- Ikbkb: ISO from CTD PMID:31095431 | treatment, ISO PMID:20080200
- Il6st: ISO from CTD PMID:21625544
- Pprc1: ISO from ClinVar PMID:25741868
- Cxcl10: IEP PMID:14979941; IMP PMID:15265940
- Ccr1: IMP PMID:20870892; ISO from CTD PMID:21625544
- Cd68: treatment, ISO PMID:24790141
- Edn1: severity, ISO PMID:20529344
- C3ar1: IMP PMID:17079327
- Il1r2: ISO from CTD PMID:21625544
- Cd40lg: ISO from CTD PMID:21625544
- Reg3b: ISO PMID:12579542
- Tnfrsf1b: ISO PMID:18664626; ISO from CTD PMID:21625544 | susceptibility, ISO PMID:20811626
- Ctla4: ISO from ClinVar PMID:25741868
- Casp1: ISO from CTD PMID:21625544
- Cxcl1: ISO PMID:20728373; ISO from CTD PMID:21625544 | treatment, ISO PMID:24790141
- Dock8: ISO from ClinVar PMID:14722525
- Ccr5: IEP PMID:15546955
- Cd163: ISO PMID:26339412
- Grp: ISO PMID:30146822
- Il4: ISO from CTD PMID:21625544
- C3: ISO PMID:10886251
- Ccl4: ISO from CTD PMID:21625544
- Hbb-b1: severity, ISO PMID:38296292
- Ccl11 (C-C motif chemokine ligand 11): IDA PMID:11290805; ISO PMID:10595930; ISO from CTD PMID:21625544
- Il4ra: ISO PMID:32407669
- Ttr: ISO from ClinVar PMID:10211412
- Il33: ISO from CTD PMID:24453940
- Mir20a: ISO PMID:29115456
- Hc: IMP PMID:17079327; ISO PMID:3631740
- Cxcr3: IEP PMID:14979941; IMP PMID:15265940; ISO from CTD PMID:21625544
- Scn2a: ISO from ClinVar PMID:25741868
- Ccl3: ISO PMID:32407669
- Cyp1a1: susceptibility, ISO PMID:15928955
- Abo: severity, ISO PMID:4375858
- Il1r1: ISO from CTD PMID:21625544
- Mbl2 (mannose-binding lectin (protein C) 2): ISO PMID:15249448; ISO PMID:18988662
- Itgb3: disease progression, IMP PMID:12746502
- Arid1b: ISO from ClinVar PMID:23929686
- Nrp1: treatment, IEP PMID:36373992
- Eif2s3x: ISO from ClinVar PMID:25741868
- Ccl7: ISO PMID:15191918; ISO from CTD PMID:21625544
- Smpd1: ISO from ClinVar PMID:22796693
- Il2rb: ISO from CTD PMID:21625544
- Ghsr: ISO from ClinVar PMID:14715843
- Cyp2e1 (cytochrome P450, family 2, subfamily e, polypeptide 1): IEP PMID:14698565; ISO PMID:15928955
- Ccl17: ISO PMID:15993846; ISO from CTD PMID:21625544
- Adora2a: IDA PMID:20798237; IMP PMID:17601796; IMP PMID:18703794
- Cftr: ISO from ClinVar PMID:10639207
- Csf3r: ISO PMID:32407669
- Tgfb1: IEP PMID:19965809; ISO from CTD PMID:21625544 | severity, ISO PMID:19181604
- Sftpb: IEP PMID:15967375; IMP PMID:12594064; ISO PMID:16024721
- Csk: IMP PMID:14975240
- Tnf: ISO from CTD PMID:21625544 | treatment, IEP PMID:37446875
- Sucla2: ISO from ClinVar PMID:25741868
- Ccr7: ISO PMID:16394278
- Itga4: treatment, ISO PMID:8703473
- Cxcr2 (C-X-C motif chemokine receptor 2): ISO from CTD PMID:21625544
- Pf4: ISO from CTD PMID:21625544
- Setbp1: ISO from ClinVar PMID:21037274
- Ccr3: IEP PMID:19762220
- Ccl24: ISO from CTD PMID:21625544
- Sod3: ISO PMID:16842247
- Crhr2: IMP PMID:16855006
- Fcgr4: treatment, ISO PMID:20423913
- Adrb2: ISO PMID:19925785
- Mmp9: IMP PMID:18007984
- Cybb: ISO from ClinVar PMID:25741868
- Spp1: ISO from CTD PMID:21625544
- Asxl3: ISO from ClinVar PMID:25741868
- Tmem18 (transmembrane protein 18): susceptibility, ISO PMID:27118560
- Ccr2: IDA PMID:17284325; IMP PMID:14615370; ISO from CTD PMID:21625544
- Ccl8: ISO from CTD PMID:21625544
- Egr1: ISO from CTD PMID:29787794
- Ace: ISO PMID:17727310; ISO PMID:20051911 | disease progression, ISO PMID:19455553
- Ccr9: ISO from CTD PMID:21625544
- Cx3cl1: ISO from CTD PMID:21625544
- Il1rn: IEP PMID:17569781; ISO PMID:1385928; ISO PMID:16369129 | disease progression, ISO PMID:18838927
- Slc12a2: ISO from ClinVar PMID:25741868
- Il6: ISO from CTD PMID:21625544 | disease progression, ISO PMID:20595152
- Parp1: ISO from CTD PMID:20561897
- Dnah5: ISO from ClinVar PMID:25741868
- Nfkb1: ISO from ClinVar PMID:25741868
- Il27 (interleukin 27): IDA PMID:19124731
- Crp: disease progression, ISO PMID:21439658 | severity, ISO PMID:21258955
- Csf2: IDA PMID:19633061; ISO from CTD PMID:11732872
- Lcn2: exacerbates, IMP PMID:20633248
- Pomc: ISO from CTD PMID:6254450
- Ccl22: ISO PMID:15993846
- Tlr2: susceptibility, IMP PMID:19011150
- Crebbp: ISO from ClinVar PMID:25741868
- Il13: ISO PMID:19695190; ISO from CTD PMID:21625544
- Il10: disease progression, ISO PMID:20595152
- Ptpn11: ISO from ClinVar PMID:11992261
- Rmnd1: ISO from ClinVar PMID:28492532
- Fcgr1: disease progression, ISO PMID:27240938
- Tnfrsf1a: ISO from CTD PMID:21625544
- Cd14: ISO PMID:20302606
- Agt: ISO from CTD PMID:28960804
- Sftpd: IEP PMID:15967375; IMP PMID:17925426; ISO PMID:18266831
- Sftpa1: IEP PMID:15967375; ISO PMID:8542113
- Tlr4: IMP PMID:20357263; ISO from CTD PMID:26882889
- Mylk: ISO from CTD PMID:15863634
- Il1a: ISO PMID:8806881
- Tbce: ISO from ClinVar PMID:16199547
- Slc11a2: ISO PMID:21278260
- Cxcl3: ISO from CTD PMID:21625544 | treatment, ISO PMID:24790141
- Sftpc: IEP PMID:15967375
- Irf5: severity, ISO PMID:29847542
- Tnfrsf13b: ISO from ClinVar PMID:16007086
- Ccl19: ISO from CTD PMID:21625544
- Tnfsf12: ISO PMID:32407669
- Vdr: IMP PMID:17224129 | susceptibility, ISO PMID:25367052
- Ltbp4: ISO from ClinVar PMID:25741868
- Ikbkg: ISO from ClinVar PMID:25741868
- Unc93b1: ISO from ClinVar PMID:38780621
- Il17a: IMP PMID:20498020; IMP PMID:22848348; ISO from CTD PMID:21625544
- Itga2: treatment, IDA PMID:11207307
- Egf: resistance, IDA PMID:21701422
- Ahr: ISO from CTD PMID:23337360
- Nos2: treatment, ISO PMID:24790141
- Myd88: ISO from CTD PMID:26882889
- Lias: ISO from CTD PMID:32017981
- Myo15a: ISO from ClinVar PMID:24033266
- Ccl20: ISO from CTD PMID:21625544
- Alb (albumin): disease progression, ISO PMID:23286966
- Hmox1: ISO from CTD PMID:16582079 | susceptibility, ISO PMID:16582079
- Trpa1 (transient receptor potential cation channel, subfamily A, member 1): treatment, IEP PMID:37446875
- Ifng: ISO from CTD PMID:21625544
- Ifnar1: resistance, IMP PMID:18566423
- Defb1: ISO PMID:17000097
- Bdkrb2: IMP PMID:15021973
- Il18: IMP PMID:16052682; IMP PMID:17400729; ISO PMID:11739527; 2 more
- Il5ra: ISO from CTD PMID:21625544
- Tnc: ISO PMID:19721293
- Cxcl5: ISO PMID:18410262
- Ccr6 (C-C motif chemokine receptor 6): ISO from CTD PMID:21625544
- Ccl9: EXP from CTD PMID:21625544
- Abcf1: ISO from CTD PMID:21625544
- Muc2: treatment, ISO PMID:23590300
- Hdc: IEP PMID:14556983
- Nos3: treatment, ISO PMID:24790141
- Il1b: IEP PMID:20007584; IEP PMID:20155581; IMP PMID:19901996; 3 more | treatment, IEP PMID:37446875
- Sirt1: ISO from CTD PMID:24633890
- Nfkbia: susceptibility, ISO PMID:31683054
- Il2rg: ISO from ClinVar PMID:10794431
- Mpo: treatment, ISO PMID:24790141
- Stxbp1: ISO from ClinVar PMID:19557857
- Icam1: treatment, ISO PMID:22882462
- Adora1: IMP PMID:15630442
- Ccl2: IEP PMID:19648283; ISO from CTD PMID:21625544 | treatment, ISO PMID:24790141
- Cxcl9: IMP PMID:15265940; ISO PMID:17052299; ISO from CTD PMID:21625544
- Muc1: ISO PMID:11802251
- F3: disease progression, ISO PMID:35597450
- Il13ra2: ISO PMID:15161635

Genes annotated directly: ISO from ClinVar (8):
Dyrk1a, Bcor, Champ1, Smarcd2, Csnk2a1, Grin2b, Stat3, Arid1a

Shown not to apply (1):
- Il1rn : no association, ISO PMID:19900796

Further genes annotated to more specific terms (117):
Abcc1 Ace2 Ada Ager Aicda Akt1 Alox5 Atm Atp1b2 Azin1 Btk Cat Ccl5 Cd209b Cd274 Cd40 Cd80 Cd86 Chat Chi3l1 Chit1 Chuk Clec5a Col3a1 Col6a1
Col6a2 Crhr1 Csf3 Ctss Cxcl11 Cxcl16 Cyp2j6 Cyp2j9 Defb3 Defb4 Dnase1l3 F2 Fcer2a Fcgr3 Fgd1 Fgf10 Fgfr2 Flt1 Fn1 Foxp3 Galc Gc Gp1ba Grk2 Gstk1
H2-Ab1 Hp Htra3 Ido1 Ido2 Ifngr1 Ifngr2 Il15 Il15ra Il17c Il17f Il17ra Il1rl1 Il22 Il22ra2 Il23a Inhba Irak3 Irf1 Irf3 Keap1 Lamp1 Lbp Lep Lepr
Lztr1 Mapk1 Mapk3 Mapk8 Marco Masp2 Mc1r Ms4a1 Mtor Ncr1 Nod1 Nod2 Pdcd1 Pdpn Pecam1 Pgf Pik3cd Pik3cg Plac8 Pld4 Pmp22 Prkn Prps1 Pten Ripk3
Rorc Scgb1a1 Selp Slc35a2 Spib Sting1 Tcf7 Tcl1 Tert Tlr5 Tlr6 Tlr9 Tnfrsf13c Trem1 Upf3b Vcam1 Zc3h12a
